# G protein-coupled receptor kinase activity

Organism: Xenopus tropicalis
Source: Gene Ontology annotations
Aspect: molecular function
Evidence codes: IBA biological aspect of ancestor; IEA electronic annotation

Catalysis of the reaction: ATP + G protein-coupled receptor = ADP + G protein-coupled receptor phosphate.

Genes annotated directly (5):
- grk3 (G protein-coupled receptor kinase 3): enables, IEA; IBA
- grk6 (G protein-coupled receptor kinase 6): enables, IEA; IBA
- stk32a (serine/threonine kinase 32A): enables, IBA
- stk32b (serine/threonine kinase 32B): enables, IBA
- stk32c (serine/threonine kinase 32C): enables, IBA

Genes annotated directly: enables, IEA (5):
- grk1 (G protein-coupled receptor kinase 1)
- grk5 (G protein-coupled receptor kinase 5)
- LOC100497344
- grk4 (G protein-coupled receptor kinase 4)
- grk7 (G protein-coupled receptor kinase 7)

Identifier: GO:0004703
Synonyms: G protein coupled receptor phosphorylating protein kinase activity; G-protein-coupled receptor phosphorylating protein kinase activity; GPCR phosphorylating protein kinase activity
Parent terms: is a protein serine/threonine kinase activity
Child terms with annotated genes: rhodopsin kinase activity (2)
